H3K36me3_Skeletal Muscle
Homo sapiens, Harmonizome dataset Roadmap Epigenomics Histone Modification Site Profiles

Set type: histone modification site profile
Association: gene-histone modification site profile associations by modification of histone near gene in cell or tissue
Measurement: histone DNA-binding by ChIP-seq

Genes (79):
SNORD30, UBL4A, SNORD124, ZNRD2, SNORA72, MIR4315-2, SF3B4, SNORD119, MIR4648, CYCSP52, MCRS1, MIR4534, MIR381, SYF2, DNAJB7, MIR206, KCNK7, SNORD32A, ATP6V0B, LOC100129518, SNORD138, SNORD83A, SCARNA5, SNORD116-12, SLC13A3,
SNORD29, ACACB, KBTBD4, MIR4730, MIR103A2, KLRA1P, MIR4712, SNORD4B, SNORD22, SNORD31, NDUFS3, AURKAP1, SNORD15B, MIR103B2, AGER, SNORD11B, SNORA70G, MIR186, MIR671, MIR4315-1, RPA4, FAM174C, MTCL2, MIR140, SNORD42A,
MAP3K2, DNAAF10, SNORA64, PPP1R16A, OCLM, ZSCAN16, SLC4A5, MIR4287, SNORD97, CTAGE7P, SNORD7, SDHD, LINC00852, SNORA53, TIMM8B, MVP, TTTY10, UTP14C, MIR4653, SNORD66, LOC100507346, DENND2A, EIF4A1, MIR4467, PNO1,
MIR487B, ADPRHL1, SNORD58C, SCARNA11
